Organism: Mus musculus
Source: DoRothEA, low-confidence levels D and E
Confidence scale: A (highest, curated) to E (lowest, predicted from motifs or co-expression)

Confidence E, positive mode of regulation (156):
Aopep, Ddx28, Cep85l, Esr1, Spata31g1, Raph1, Atxn2, Mrps16, Gem, Nr4a1, Asb3, Fbxl13, Sh3rf1, Ophn1, B3galnt2, Zfp609, mt-Nd6, Mipol1, Rbm15b, Tnrc6b, Fam227b, Pibf1, Aar2, Slc10a6, Dis3l2,
Lrp6, Jsrp1, Mrpl58, Pcdhga2, Stard7, Chd6, Zfy2, Mgat4c, Ttc14, Anks1b, Mtch2, Ttc28, Phc3, 4930550C14Rik, Tmem212, Clp1, Cfap54, Invs, Pop4, Kif27, Wdpcp, Med18, Mbd5, Rbm12b1, Polr2f,
Setd5, Morc4, Rpusd2, Kmt2e, Zc3h11d, Zbtb10, Mad2l1bp, Dgkb, Esrra, Slc35c1, Gatad2b, Ankar, Rnf148, Emsy, Zfy1, Rnf122, Arid1b, Arid2, Fadd, H2bc14, Zfp462, Atp9b, Ythdc1, Ddi1, Rbm12b2,
Gsg1, Zmym5, mt-Co1, Zkscan16, Chic1, Tex56, Insyn2a, Hspa1b, Hydin, Cecr2, Spdya, Shisa9, Cplane1, Aebp2, Ddit3, Nbeal1, Mrps18c, Mideas, H2bc18, Ubc, Pcdhga4, Jun, Ccser1, Spata6, Nacc1,
Setbp1, Ddx47, Gtpbp1, Ttbk2, Atp1a4, Hps6, Fastkd5, Cnot6l, Cep57l1, Plcb1, Pakap, Afg2a, Pogz, Fam32a, Atf3, Baz2b, Slc25a3, Aff4, Bbs9, Astn2, Mief1, Traf6, Omg, Alms1, Tmem135,
Tet1, Usp31, Phf1, Cep295nl, Cnih4, Rlf, Pkd2l2, Plekhm3, Dolk, Mrps17, Atxn7, Trmt10c, Arhgap28, Snhg4, AW554918, Angptl3, Lrp2bp, Tas2r120, D17H6S53E, Memo1, Aimp2, Tas2r136, Mrpl15, Pelo, Cdk17,
Hspa1a, Zbtb42, Rel, Spata6l, Cnot11, Cep112

Transcription factor: Zbtb20 (zinc finger and BTB domain containing 20)
